# positive regulation of dendrite development

Organism: Mus musculus
Source: miEAA, miRPathDB GO Biological process mature

microRNAs (2):
- mmu-miR-186-5p
- mmu-miR-142a-5p
